structural constituent of postsynaptic specialization
Bos taurus, Gene Ontology annotations

The action of a molecule that contributes to the structural integrity of a postsynaptic specialization.

Identifier: GO:0098879
Parent terms: is a structural constituent of postsynapse
Child terms with annotated genes: structural constituent of postsynaptic density (3)
Aspect: molecular function
Evidence codes: IEA electronic annotation

Genes annotated directly (1):
- RAPSN (receptor associated protein of the synapse): enables, IEA

Further genes annotated to more specific terms (3):
- MPP2 (MAGUK p55 scaffold protein 2)
- DLG2 (discs large MAGUK scaffold protein 2)
- SHANK1 (SH3 and multiple ankyrin repeat domains 1)
